Gene set: positive regulation of Ras protein signal transduction (GO:0046579)
Species: Caenorhabditis elegans
Database: WormEnrichr library Coexpression Predicted GO Biological Process 2018
Set type: genes predicted for the term from their co-expression with genes already linked to it

Genes (200):
bug-1, unc-80, ins-1, egl-47, nca-2, mgl-2, syd-1, C24A8.6, acy-1, mrp-1, amt-3, rga-6, unc-36, qui-1, sol-1, cmk-1, cfi-1, cka-2, npr-27, gpcp-1, kcnl-2, pde-1, rpm-1, unc-13, che-12,
M03C11.1, rbf-1, syg-1, tpa-1, flp-21, dyc-1, nlp-14, egl-10, exc-7, frm-3, svh-5, exc-5, madd-2, jnk-1, camt-1, jph-1, unc-7, hda-4, unc-18, dgk-1, nlp-1, ceh-18, grk-2, let-756, mgl-3,
unc-43, jun-1, gbb-1, npr-3, twk-7, saeg-1, mod-5, unc-31, lgc-39, cdka-1, acy-3, zoo-1, pde-3, tax-6, gbb-2, avr-14, F21D12.3, dop-1, pag-3, tyra-3, gid-2, plc-1, unc-9, slo-1, trp-2,
kin-29, marc-5, gpa-3, gpa-7, sma-9, abts-3, gar-2, nhr-3, gpa-2, unc-58, rbc-1, cpna-5, ptp-3, unc-2, F10E7.9, ccb-1, lin-18, dop-2, mef-2, snt-3, unc-104, twk-43, kin-2, lad-2, lin-59,
atgp-1, acr-19, unc-103, mec-2, gar-3, tmc-1, mec-1, unc-77, che-3, stn-1, trp-1, sod-4, dlk-1, lin-2, pde-4, aex-6, plx-2, hif-1, cccp-1, ace-2, unc-73, Y42A5A.1, lin-14, tom-1, aex-3,
ncx-4, unc-64, K09E9.4, magi-1, snt-5, lgc-30, lgc-41, aat-5, daf-3, gpa-14, klu-1, casy-1, unc-82, snt-4, rei-2, ccch-1, sad-1, C01C4.3, unc-53, kin-36, unc-79, unc-10, cal-4, glc-4, ras-1,
nlg-1, klc-2, rab-37, unc-68, zfh-2, cal-2, kcc-2, nlp-7, ZC190.4, sem-4, egl-2, unc-44, dop-5, unc-14, vhp-1, egl-15, pdfr-1, ckk-1, lgc-50, sng-1, unc-70, olrn-1, jac-1, hlh-30, ist-1,
egl-19, egl-8, ckr-2, twk-8, ins-18, cdk-14, trk-1, daf-5, ptl-1, clip-1, unc-49, rab-3, feh-1, tag-180, pxl-1, unc-41, kin-1, cca-1, twk-17, gap-1, dop-6, daf-4, lite-1, dep-1, klu-2
